MP:0002059 abnormal seminal vesicle morphology
Mus musculus, Enrichr library MGI Mammalian Phenotype 2017

Set type: genes associated with a phenotype

Genes (46):
Acot4, Adamts9, Atp2b1, Atp6v0d1, Blk, Caskin1, Cd83, Cdc50b, Crbn, Dpf2, Dpm3, Dspp, Edar, Egfl8, Epha6, F13a1, Fads1, Fgb, Fgfr2, Fkbp4, Gdf10, Gdf7, Gpank1, Gpld1, Hoxa13,
Hoxd13, Il18bp, Ino80, Kiss1r, Lhfpl1, Lzts2, Mlc1, Psap, Nobox, Pdgfrb, Peli1, Plag1, Prss1, Rsbn1, Rspo1, Serpine2, Slitrk1, Tdrp, Tmem119, Tst, Txndc5
